# glucose sensor activity

Organism: Homo sapiens
Source: Gene Ontology annotations
Aspect: molecular function
Evidence codes: IBA biological aspect of ancestor; IDA direct assay; ISS sequence or structural similarity; TAS traceable author statement

Binding to and responding, e.g. by conformational change, to changes in the cellular level of glucose.

Genes annotated directly (2):
- GCKR (glucokinase regulator): enables, IDA (part of response to glucose) PMID:14627435; TAS; IBA
- GCK (glucokinase): enables, ISS (part of response to glucose)

Identifier: GO:0141089
Synonyms: glucose sensing activity
Parent terms: is a molecular sensor activity
